Gene list: MP_DECREASED_LIVER_WEIGHT
Species: Mus musculus
Database: MSigDB 2026.2.Mm, Mammalian Phenotype Ontology
Description: reduced average weight of the bile-secreting exocrine gland
Exact source: MP:0003402

Members (109):
- Pnlip (pancreatic lipase)
- C1qtnf7 (C1q and tumor necrosis factor related protein 7)
- Thoc2 (THO complex 2)
- Agt (angiotensinogen)
- Lgr4 (leucine-rich repeat-containing G protein-coupled receptor 4)
- Eif6 (eukaryotic translation initiation factor 6)
- Kl (klotho)
- Slc39a14 (solute carrier family 39 (zinc transporter), member 14)
- Met (met proto-oncogene, receptor tyrosine kinase)
- Bmp5 (bone morphogenetic protein 5)
- Snord50a (small nucleolar RNA, C/D box 50A)
- Tkt (transketolase)
- Zfp521 (zinc finger protein 521)
- Fgd5 (FYVE, RhoGEF and PH domain containing 5)
- Gcgr (glucagon receptor)
- Sra1 (steroid receptor RNA activator 1)
- G0s2 (G0/G1 switch gene 2)
- Lrrc8c (leucine rich repeat containing 8 family, member C)
- Ccdc3 (coiled-coil domain containing 3)
- Abhd6 (abhydrolase domain containing 6)
- Jund (jun D proto-oncogene, AP-1 transcription factor subunit)
- Psap (prosaposin)
- Plaat1 (phospholipase A and acyltransferase 1)
- Kiss1r (KISS1 receptor)
- Mapk6 (mitogen-activated protein kinase 6)
- Macroh2a2 (macroH2A.2 histone)
- Cnot6l (CCR4-NOT transcription complex, subunit 6-like)
- Arf6 (ARF GTPase 6)
- Nfic (nuclear factor I/C)
- Ccng1 (cyclin G1)
- Cdh5 (cadherin 5)
- Chst14 (carbohydrate sulfotransferase 14)
- Tox (thymocyte selection-associated high mobility group box)
- Fbxl3 (F-box and leucine-rich repeat protein 3)
- Sertad2 (SERTA domain containing 2)
- Mapk8ip1 (mitogen-activated protein kinase 8 interacting protein 1)
- Gab1 (growth factor receptor bound protein 2-associated protein 1)
- Gper1 (G protein-coupled estrogen receptor 1)
- Arb2a (ARB2 cotranscriptional regulator A)
- Zbtb22 (zinc finger and BTB domain containing 22)
- Dyrk1a (dual-specificity tyrosine phosphorylation regulated kinase 1a)
- Thra (thyroid hormone receptor alpha)
- Nfe2l2 (nuclear factor, erythroid derived 2, like 2)
- Fabp6 (fatty acid binding protein 6)
- Hif1an (hypoxia-inducible factor 1, alpha subunit inhibitor)
- Tmem263 (transmembrane protein 263)
- Aip (aryl-hydrocarbon receptor-interacting protein)
- Atr (ataxia telangiectasia and Rad3 related)
- Acsl5 (acyl-CoA synthetase long-chain family member 5)
- Mdm2 (MDM2 proto-oncogene)
- Efemp1 (epidermal growth factor-containing fibulin-like extracellular matrix protein 1)
- Cdk5rap3 (CDK5 regulatory subunit associated protein 3)
- Notch3 (notch 3)
- Tmem248 (transmembrane protein 248)
- Ilrun (inflammation and lipid regulator with UBA-like and NBR1-like domains)
- Stard10 (StAR related lipid transfer domain containing 10)
- Sik3 (SIK family kinase 3)
- Senp1 (SUMO1/sentrin specific peptidase 1)
- Hcfc2 (host cell factor C2)
- Fbxo38 (F-box protein 38)
- Stard4 (StAR related lipid transfer domain containing 4)
- Mocos (molybdenum cofactor sulfurase)
- Pik3c2g (phosphatidylinositol-4-phosphate 3-kinase catalytic subunit type 2 gamma)
- Mgat3 (mannoside acetylglucosaminyltransferase 3)
- Rcan2 (regulator of calcineurin 2)
- Hemgn (hemogen)
- Cxcl14 (C-X-C motif chemokine ligand 14)
- Crbn (cereblon)
- Kcnq1ot1 (KCNQ1 overlapping transcript 1)
- Snord50b (small nucleolar RNA, C/D box 50B)
- Saa3 (serum amyloid A 3)
- Ghr (growth hormone receptor)
- Ecsit (ECSIT signalling integrator)
- Drd2 (dopamine receptor D2)
- Gnmt (glycine N-methyltransferase)
- Mettl6 (methyltransferase 6, methylcytidine)
- Mbd5 (methyl-CpG binding domain protein 5)
- Ptn (pleiotrophin)
- Lncenc1 (long non-coding RNA, embryonic stem cells expressed 1)
- Eif3m (eukaryotic translation initiation factor 3, subunit M)
- Sox17 (SRY (sex determining region Y)-box 17)
- Wwox (WW domain-containing oxidoreductase)
- Eif2ak4 (eukaryotic translation initiation factor 2 alpha kinase 4)
- Slc25a24 (solute carrier family 25 (mitochondrial carrier, phosphate carrier), member 24)
- Pla2g1b (phospholipase A2, group IB, pancreas)
- Ahr (aryl-hydrocarbon receptor)
- Prl (prolactin)
- Fabp5 (fatty acid binding protein 5, epidermal)
- Dnajb9 (DnaJ heat shock protein family (Hsp40) member B9)
- Negr1 (neuronal growth regulator 1)
- Grb14 (growth factor receptor bound protein 14)
- Trp53 (transformation related protein 53)
- Dedd (death effector domain-containing)
- Ces1d (carboxylesterase 1D)
- Bag3 (BCL2-associated athanogene 3)
- Sgms1 (sphingomyelin synthase 1)
- Mdk (midkine)
- Or12d17 (olfactory receptor family 12 subfamily D member 17)
- Ccdc92 (coiled-coil domain containing 92)
- Creld2 (cysteine-rich with EGF-like domains 2)
- Mstn (myostatin)
- Dusp1 (dual specificity phosphatase 1)
- Selenbp1 (selenium binding protein 1)
- Fabp2 (fatty acid binding protein 2, intestinal)
- Nono (non-POU-domain-containing, octamer binding protein)
- Gm16364 (predicted gene 16364)
- Atp6ap2 (ATPase, H+ transporting, lysosomal accessory protein 2)
- Xirp2 (xin actin-binding repeat containing 2)
- Ncoa3 (nuclear receptor coactivator 3)
